LYPD3
Homo sapiens, miEAA, NPInter mature

microRNAs (21):
hsa-miR-28-3p hsa-miR-7-2-3p hsa-miR-641 hsa-miR-494-3p hsa-miR-124-3p hsa-miR-3139 hsa-miR-628-3p hsa-miR-27a-3p hsa-miR-1304-5p hsa-miR-1227-3p hsa-miR-506-3p hsa-miR-377-3p hsa-miR-564 hsa-miR-151a-3p hsa-miR-3681-3p hsa-miR-27b-3p hsa-miR-3188 hsa-miR-708-3p hsa-miR-216a-3p hsa-miR-128-3p hsa-miR-455-3p
